Disease: Idiopathic Basal Ganglia Calcification 10
Species: Rattus norvegicus
Database: Rat Genome Database disease ontology annotations
Description: This disease is a progressive neurologic disorder characterized by motor dysfunction, speech impairment, and impaired cognition. It is caused by homozygous or compound heterozygous mutation in the mitochondrial cytidine monophosphate (UMP-CMP) kinase-2 gene (CMPK2) on chromosome 2p25.
Identifier: DOID:9009265
Synonyms: Basal ganglia calcification, idiopathic, 10, autosomal recessive; IBGC10
Parent terms: is a basal ganglia calcification
Evidence codes: ISO sequence orthology

Genes annotated directly (1):
- Cmpk2 (cytidine/uridine monophosphate kinase 2): ISO from OMIM; ISO from ClinVar PMID:25741868
